GOMF_NUCLEOSIDE_DIPHOSPHATE_PHOSPHATASE_ACTIVITY
Homo sapiens, MSigDB 2026.2.Hs, GO molecular function

nucleoside diphosphate phosphatase activity

Exact source: GO:0017110

Members (19):
ADPRM ALPL CANT1 ENTPD1 ENTPD2 ENTPD3 ENTPD4 ENTPD5 ENTPD6 ENTPD7 ENTPD8 GBP1 GBP7 NUDT15 NUDT16 NUDT18 NUDT5 PGP SLC25A42
